# tubulin-glutamic acid ligase activity

Organism: Xenopus tropicalis
Source: Gene Ontology annotations
Aspect: molecular function
Evidence codes: IBA biological aspect of ancestor; IEA electronic annotation

Catalysis of the posttranslational transfer of one or more glutamate residues to the gamma-carboxyl group(s) of one or more specific glutamate residues on a tubulin molecule.

Genes annotated directly (1):
- ttll1 (tubulin tyrosine ligase like 1): enables, IEA; IBA

Genes annotated directly: enables, IBA (8):
- ttll9 (tubulin tyrosine ligase like 9)
- tpgs1 (tubulin polyglutamylase complex subunit 1)
- ttll5 (tubulin tyrosine ligase like 5)
- ttll11 (tubulin tyrosine ligase like11)
- ttll2 (tubulin tyrosine ligase like 2)
- ttll4 (tubulin tyrosine ligase like 4)
- ttll7 (tubulin tyrosine ligase like 7)
- ttll13 (tubulin tyrosine ligase like 13)

Identifier: GO:0070740
Synonyms: tubulin glutamylase activity; tubulin-glutamate ligase activity
Parent terms: is a protein-glutamic acid ligase activity
